Organism: Rattus norvegicus
Source: miEAA, miRWalk Organs mature

microRNAs (1):
- rno-miR-134-5p

microRNA set: Dendritic Spines
